# Tbx3 (T-box 3) (part 2 of 4)

Organism: Mus musculus
Source: TFLink, small- and large-scale evidence

Targets, continued:
Ccdc200 Atp6v1c1 Fst Il34 Pwp1 Fam135a Syt16 Msra Wipi2 Pik3ip1 Mitd1 Trp53tg5 Ctnnal1 Rps8 Hs2st1 Abhd4 Pfkfb4 Sepsecs Golga2 Gcsam Smg7 Pgap6 Gsap Mapk4 Adprhl1
Actg2 Ppat Slc35c1 Amer2 Myl4 6330409D20Rik Cacng1 Kbtbd8 Eloc Ing5 Id1 Camk1d Doc2b Spg7 Gss Slc25a38 Mrpl47 Rapsn Shq1 Txndc9 Zc3h12a Apobr Hnrnpa3 Fstl5 Il21r
Ndfip2 Gmppa Ranbp10 Cdkn2a Xpnpep2 Thbs3 Dazap2 Meox2 Mkks Mcrip2 Eif3a Ccdc170 Pdgfd Arih2 Ubald2 Stmnd1 Wdr6 Nrp1 Dgka Mtmr12 Abhd17a Cdk2ap1 Lcor Depdc7 Rdh11
Gipr Gon7 Pxn Acrbp Casr Colec12 Aoc3 Zfp13 Ugt8a Mepce Sgms2 Zfp738 Lhx5 Tm9sf1 Psmd11 Myf5 Baalc Ctbs Atp6v1e2 Dhrs2 Knl1 Xntrpc Ube4b Spg21 Arhgap26
9430015G10Rik Ccni Ptpn14 Galnt16 Gripap1 Pirt Gpatch1 Nipal3 C1galt1 Acbd5 Abca4 Pdcd1 Crlf2 Cdan1 Kirrel2 Slc2a13 Casp8ap2 Msln Mto1 Erc1 Kcnk16 Spp2 Rdh13 Ces2g Smim11
Skp1 Zng1 Malt1 Kifc2 Trgv2 Foxr1 Rnf34 Sycp2 Wdr55 Dcaf17 Spock2 Hspb3 Il5 Fbxo45 Tspan5 Fnbp1 Ccdc25 Thumpd2 Ikbke Jak3 Rab33a Fads2 Kdm3a Pabpc5 Paf1
Pex19 Tmem175 Ttc39b Eef1e1 Dcaf6 Cacng2 Atp6v0d2 Mid1ip1 Rnf114 Spsb4 Tmem217 Asic1 Ppp3cc Tgfb2 Bglap2 Sytl2 Zfp287 Cryab Tmem63c Phactr3 Rpusd2 Ergic1 Crygf Ppp2r2d Dnajc22
AW551984 Tnfsf13 Mpst Dtx3l Araf Psmb11 Pla2g4a Mab21l4 Alg3 3110082J24Rik Scn1a Cpn1 Iqank1 Slc44a2 Vash1 Hist1h2ap Pop7 Sun1 Fcgbpl1 Slco1a7 Syde1 Mdn1 Tmem94 D930048N14Rik Tmem129
Smtnl2 Trnt1 Cyb5a Ccl1 Pex7 Ppp2r5a Arid4b Aph1c Arid3a Dll4 Wdr38 Pdpk1 Sh3pxd2b Virma Fhip2a Grb10 Trmt112 Tktl2 Col9a3 Ccnl1 Stk11ip Cycs AA474408 Epb41l4a Sh3bp1
Gpr158 Cntn5 Zbtb32 Nrap Melk Mfsd6l Fkrp Irak1 Ythdc1 Zfp964 Mfsd8 Arl3 Chac1 Lif Rad21 Emc8 Pxmp2 Prss45 Itpa 4930432M17Rik Mri1 Csf2rb Slc10a3 Frs2 Tet3
Btf3l4 Gpr146 Thap1 Itga6 Bpi Igfbp6 Slc25a42 Itgb7 Lhx4 Med16 Carmil3 Npm1 Arpc1b Asz1 Zfp266 Fbh1 Micos10 Taf6 Slc35d2 Pdss2 Gm5468 Pde4dip Plaat5 Moxd1 Diaph1
Lbx2 Slco3a1 Afap1l2 Mgst3 Dnajb4 Rrp9 Pih1d2 Patj Triqk Ddx21 Pla2g2d Ddhd2 Ctdspl E2f5 Thtpa Cdc42ep5 Bhlha9 Trappc6a Chrng Aebp2 Upf3a Atp5pb Tspan1 Prdm8 Blm
Ptp4a3 Appl1 Rxra Kcnf1 Agpat2 Il27 Phka2 Jup Mrpl54 Syt10 Alg9 Or2b11 Endod1 Igfbp7 Krtap5-5 Hoxa1 Lrrc8b Usp25 Ina Slc35h1 Pomt1 Xrcc4 Qsox1 H2ac4 Nell2
Ppil4 Mrs2 Pus7 Adcy5 Capn7 Galk2 Plin3 Chac2 Trgv1 Rrn3 Trim50 Panx1 Ntan1 Krt33b Alg1 Dnajc5b Ctc1 Gm10719 Ago3 Rcbtb2 Slc50a1 Manf Cacna1h Yod1 Myh13
Svopl Amacr Zfp623 Emg1 P3h3 Tmsb10 Ipo7 Wdr31 Msrb3 Pex5 Ahsg Nap1l1 Chaf1b Ddi2 Tcf3 Scg3 Myo3b Mrpl37 Mpv17l Map3k1 Ankrd6 Il17c Rexo5 Prmt7 Zpld2
Etl4 Tmem59l Cp Cpeb2 Sowahb Omt2b Mylk Tnni1 Nsmf Or2z2 Prdm9 Ces3a Tcam1 Urb1 St18 Glb1l Fyb1 Plb1 Mroh1 Acta2 Ttc21b Cdo1 Jaml Spg11 Dlat
Klhl13 Morf4l2 Kcnk3 Grin2b 4933427D06Rik Rpl39l Lamb2 Sh2d4a Dnajc27 Ptpn2 Hirip3 Mindy3 Zfp655 Cdh20 Stx4a Zfp526 Casp3 Cfap100 Cfap97d1 Pidd1 Pla2g15 Selenos Ppp2r5b Or52h2 Twsg1
Ptafr Mal2 S100a10 Ppp2r1a Kcmf1 Enpep Aanat Wwp2 Fgf1 Eepd1 Kif2a Krt28 Slc35a1 Aknad1 Oma1 Cyb561a3 Btbd9 Ndufc1 Plpp1 Cant1 Cand1 Timm44 Fndc9 Rabepk Lpcat3
Grem2 Wif1 Nop2 Ppp1r16a Helb Adgrg3 Slc1a5 Urgcp Miox S100a3 Flcn Tesk2 Ino80d Cnp Vps4a Ipo4 Vwa5b1 Or9q2 Akt2 Kiz Hars2 Fgd6 Fscn2 Parp12 Ift46
Tmem127 Cys1 Ceacam19 Slc35d1 6430548M08Rik Ulk2 Cd2ap Lipg Ceacam2 Mrpl27 Elmod1 Zfp513 Dnaaf10 Ahdc1 Rdh16 Gpatch8 Rad54b Ubac1 Kat6b Hif1a Or51i2 Nexn Ppp2r2c Syk Cdc14b
Rpl14 Hdgf Mtln Grik3 Cfdp1 Agap3 Adm Me1 Naa15 Tff1 Morn1 Lpl Acod1 Lin7c 8030441M13Rik Meis3 Slc16a14 Atg101 Hs3st1 Traf3ip3 Hprt1 Bpifb1 Atg10 2810021J22Rik Myh8
Sidt1 Fbxl17 Cyct Gm19345 Myrfl Zfp422 Ppp2r5c Slc25a45 Hcar2 Ddx24 Prim1 Fubp1 Fam178b Serac1 Thrb Tubgcp3 Tex15 Rap1gap2 Lrrk1 Rttn Lcmt2 Exoc1 Cth Sil1 Dnajb5
Zmynd12 Rnaseh2b Irak4 Asb3 Creb3l2 Zfp367 Birc5 Pax7 Mmaa Vps39 Cul4b Tmem184b Dhx57 4930579F01Rik Ezr Map2k7 Chpf2 Kcnc4 Cenpv Mt4 Trmo Slf1 Ninj2 Alox8 Zfp426
Cenph Spmip11 Mfap3l Dsg3 Kbtbd13 Rgs9 Lrp5 Cacnb1 Pdgfc Plxnb3 Pheta1 Casz1 Xcl1 Pdzk1 Mctp1 Rad9b Lsr Dyrk1b Ssbp4 Fam243 Notum Inafm2 Ago1 Mad2l1 Ttll13
Cmtr2 Ifnb1 Rfx8 Eno1 Zkscan16 Nars2 Wnt7a Enoph1 Zscan22 Mdh1 4930558K02Rik Adam5 Ighv8-5 B3glct Invs Eddm3b Crot Plce1 Gm20532 Ska3 Chd4 Fgf14 Stx6 Efcab6 Klhl38
Nubpl Dlk2 Palld St6galnac3 Caskin2 Rbm24 Tmem50a Gmppb N4bp1 Mrpl18 Slc39a3 Prkci Krtap12-1 Cmtm3 Pilrb2 Tnfaip2 Phax Rlim Cd9 Gm28044 Vma21 Tfip11 Tnp1 Tbc1d2 Cetn3
Map4k5 Megf10 Gpr3 Pwwp2a Lnpk Pcid2 Hmx2 Cend1 Otof Rab15 Pard6a Stat3 Txndc16 Ighv1-59 Mettl8 2200002D01Rik Tnfaip8l3 A230072I06Rik Drap1 Maskbp3 Cep131 Mterf3 Zfp212 Ppfia2 Atp7a
Zc3h10 Hadh Msto1 Cog7 Tll2 Phxr2 Zfp169 Akr1c13 Col6a5 Cabin1 Mfsd6 Lman1 Vwa2 Ttll12 Cirsr Slc49a4 Polr3f Aqp3 Bcl11b Prkab1 Tsc2 Zbtb38 Tgm3 Atpsckmt Ercc6
Ldha Hes2 Vps26b Rexo2 Dph1 Ptrhd1 Arhgap18 Sox12 Mideas Pcdhac2 Degs2 Dhx30 Cd48 Epm2a Epcam Cenpc1 Ubxn2b Slc26a5 Pate1 Rplp0 Adam33 Sybu Tas2r134 Vsig10 Psd2
Zfp260 Sox30 Uba6 Slc35f1 Polr1d Crhr2 Spns3 Usp19 Uba1 Spa17 Tlcd1 Mynn Gna11 Zfp40 Sos2 Snhg16 Srgap1 Mast3 Sox9 Oaf Cox8c Washc4 Plekhj1 Rdx Mul1
Gmeb2 Kif21b Mlh1 Ptchd1 Plin4 1600014C23Rik Wdr54 Adgrv1 Chodl Hyal1 Msh2 Tff2 Hmgn2 Stx1b Egr2 Trmu AU040320 Smg5 Rab43 Arid2 Pnliprp2 Mrps34 Gm9996 Sclt1 Dock6
Cul1 Esr2 Frmd4b Tstd2 Asb4 Adamts18 Emilin2 Csnk2a2 Smarcc2 Nid2 Wdr24 Slx1b Cldn13 Polr3k Fbxl8 Sgo2 Sap30bp Gcc1 Foxb1 Sesn1 Rsrp1 Tcfl5 Lbx1 Itprip Gkap1
Itpripl1 Umad1 Krtap15-1 Oaz2 Zfp948 Cdk5 Fbxo17 Osbpl9 Disc1 Habp4 Gm9961 Cmpk1 Tnfrsf14 Mis18a Abtb2 Mpzl2 Zbtb40 Rcc1 Ccdc157 Mmp10 Spast Set Ferry3 Nxf1 Pgm1
Sat1 Wdr83os Prpf40a Gar1 Rbm7 Atraid Ccn5 Myo19 Tbx10 Atp8a1 Arfip2 Qprt Vps16 Sebox Sgo2b Mpl Ak1 Cap1 Bace1 Cpeb4 Acp1 Socs4 Coq4 Nhlrc3 Sltm
Tbc1d1 Tmem114 Dph6 Rnf135 Ak3 Recql5 Rpl9 Wdr43 Kif20a Klhdc2 Dennd1a Rab22a Casp8 Mvb12b Ccdc125 Tmem233 Smad6 Kctd7 Prss47 Kctd1 Lrat Postn Fam120a Mboat7 Polr1a
Mark3 Sulf2 Fam89b Scn2a Tmem186 Pcbp2 Ap1s3 Trim11 Slc22a15 Tafa4 Lrrc17 Shcbp1l Zfp707 Ldlrad3 Fubp3 Tvp23b Pigk Rnpepl1 Rpl23a Nkain4 Traf4 Pcsk7 St8sia5 Fras1 Snx27
Cyb5rl Actr10 Mbd6 Gnl1 Raet1e Septin6 Axin1 Stag1 Nckipsd Stx2 Sike1 Gatad2a A530016L24Rik Gucd1 Isl2 Smim17 Csnk1e Gm10654 Mxd3 Stard9 Cwc25 Ap3s2 Stk33 Wdr41 Usp13
Traf7 Mettl15 Fam193b Myl3 Smdt1 Ggt6 Dnajc28 Cby3 Slc7a1 Kif21a Srsf4 Lmo3 Prr36 Dnah7c Ndufaf4 Abcf3 Abra Cacnb2 Ncbp2 Naa12 Zfp14 Qtrt2 Fxr2 Rslcan18 Sp3
Akirin2 Mrm2 Zfpm1 Plk5 Arrdc4 Col1a2 Parp6 Cflar Rpusd1 Fggy Plcb2 Ptpru Ep300 Ovol1 Mpi Fam180a Bmp8a Atp1b3 Tsc22d3 Zfp91 Zdhhc3 Zfp428 Rps2 Dcun1d1 Pemt
Rmi2 Rplp2 Srrm3 Shc4 Exosc9 Slc4a1 Prickle3 Garin1a Socs1 Brca2 Mfap3 Slc44a5 Sgsh Brat1 Pdrg1 Jakmip2 Mrpl24 Ammecr1 Mdp1 Ero1a Rps5 Ndnf Sin3a Pm20d1 Dgkd
Tdg Myh7b Gm5627 Bcl2l2 Sox15 Ippk Rit2 Iqgap3 Adgb Rbck1 Dppa3 Thbs4 Kif2c Inha Plekhb2 Setd1a Park7 Tecr Acot4 Rab6a Kctd13 Cct8 Rdm1 Myb Ankrd55
Aqp6 Cox20 Gata3un 4930519P11Rik P4ha2 Abca17 Tspan18 Rln3 Npffr2 Tmem8b Bora Zbtb20 Telo2 Bbip1 Extl3 Reps1 Nubp1 Sdhaf4 Phactr1 Sh3glb2 F2r Bscl2 Ttll6 Cars2 Gpr63
Smim33 Arhgef3 Thoc3 Zcchc2 Zfp58 Ndel1 Pmf1 Hspe1 Erich6 Actr1b Rgmb Rbbp7 Dchs2 Cmtm4 Nfkbib Cabcoco1 Tcta Ddx52 Gps1 Nr2c1 Tshz1 Dlg1 Galp Gm15128 Lgalsl
N4bp3 Cidea Meiosin Srprb Ypel1 Kirrel3 Sp100 Spo11 Lonp2 Cox6a1 Bicdl1 Tex48 Primpol Nol9 Gcat Zfp282 Ncald Slmap Ceacam20 Exosc1 Insc Jmy Amot Shroom2 Adss2
B230217C12Rik Rabgap1l Sae1 Tigit Zfp319 Slc49a3 Sptssb Rin3 Pcyt2 Diras2 Nags Kdm8 Ube2d1 Gm11060 Dctn5 Cd274 Sv2c Mybphl Rabl2 Kcnt1 Zmiz2 Cemip2 Amigo3 Prkcz Serp1
Loxl3 Il2rb Ddx54 Atp13a2 Krtap31-1 C1qtnf1 Ift122 Pcnx4 Rtca Serpinb6a Ak2 Atp1a4 Amotl2 Rragc Arih1 Odf4 Fkbp4 Phpt1 S100a13 Tle3 Serpina1f Rhod Cbx2 Kcnh3 Or8s2
Lmcd1 Tusc1 Pappa2 Rpl10 Chchd6 Bhlhb9 Grcc10 Kat7 Lamtor5 Zbtb41 Gm9903 Orc6 Gm5105 Actg1 Foxj2 Map3k7 Evc H2ac10 Psmd9 Matn2 Tnnt3 Gm9955 Atxn7l3 Slc16a3 Eif4a3
Yipf6 Pde8b Ndufv3 Clu Cdc73 Abhd10 Dolk Alg10 Rit1 Hapln4 Cdh1 Mroh2b Plin1 Cd200r1 Itgad Rraga Agap1 Nsun3 Snapc4 Ddx17 Fdxr Gm11733 Wipf2 Gys2 Gart
Ahcyl1 Cdca4 Gal3st3 Selenbp1 Gjb6 Gnb1 Ndor1 Pomgnt1 L3mbtl4 Ugt1a1 Aadac Drc3 Ddx51 Ecscr Lypd2 Usp45 Gtf3c4 Gmfb Kdm6b Nme7 Smox Uqcrc1 Map10 Larp4b Zfp518a
Myl12a Sec22c Pls3 Fgfr2 Il7 Xpo4 Trmt44 Nagpa Fam227b Gen1 Tpsab1 Arhgef6 Vamp4 Mrfap1 Sec31b Pald1 Arl6ip6 Rarg Mlf1 Gstcd Gm14443 Psmd2 Tcf23 Chmp6 Tmem170b
Itsn2 Flywch2 Actl6a Atp6v0a4 Ormdl2 Thrsp Hax1 Arnt2 Dtx3 Ephx2 Synpr Vps33b Rasgrp2 Sirt3 Agpat4 Mcf2l Zfp970 Rai2 Ubxn4 Rxrg Mon1b Rasal1 Fastk Wasl Ccdc28a
Abcb9 Eif2ak1 Rnf214 Muc20 Nasp Uqcr10 B230307C23Rik Rskr Trpm8 Gm49948 Hoxd10 Aplp2 Nphp4 Exoc3l4 Sema3f Rb1 Negr1 Tdrd5 Hkdc1 Mtnap1 Maco1 Wdpcp Gpr21 Desi2 Vcp
Tmem191 Dhrs1 Mapk8ip2 Echdc1 Gm28038 Trim36 Exoc2 Plekhg1 Slc60a2a C1d Plppr4 Myocos Zfp974 Fam107a Cnot12 Cep104 Tigar Imp4 Afmid Tmem208 Tapt1 Zfp784 Iqcg Gm4707 Grk3
Atp12a Myg1 Eya3 Gzf1 Duxf4 Prss32 Zkscan2 Zfp688 Inppl1 Rexo1 Zfp775 Qtman Gm5113 Hltf Eif5 Spcs2 Washc2 Nufip2 Mixl1 Edf1 Ccdc47 Ccl6 Tcf24 Camk2d Cep68
Coq3 Ppm1h Slc14a1 Nedd4l Igfals Slc17a6 Gba2 Ap3m2 Aida Got1 Tgfbr1 Dpf3 Blmh Atoh1 Abcc2 Taf7l2 Nol3 Ercc2 Coro6 Pcsk9 Cldn4 Mcam B3gat2 Gpr107 Mafa
Heatr5b Rfxap Calhm3 Grid2ip Cadm2 Map3k7cl Pamr1 Zbtb34 Nrxn1 Nt5c3b Prkcq Naa16 Coq9 Bri3bp Gtf2h2 Gosr1 Ints11 Baz2b Heca Syna Sec14l5 Fitm2 Gm28051 Mcpt8 Slc6a21
Lvrn Btf3 Dhrs7c Slitrk1 Yeats2 Cenpk Hdac9 Rfx5 Cyp2b23 Xirp1 Gpi1 Poglut2 Prdm4 Stab1 Slc23a2 Ripk4 Rbm38 Tcte2 Erlec1 Smap1 Pabir1 Mettl18 Zfp263 Zfp553 Irf2bp2
Cox7a1 Adh5 Lamtor1 Dars2 Adgra1 Phf10 Ddb1 Exoc8 Mlf2 Atl3 Gpx8 Exd1 Slc4a11 2310022A10Rik Notch3 Gphn Plek2 Ylpm1 Hint1 Rbm28 Sertad2 Musk Plpp7 Ccdc43 Ncam2
Coq8b Adgrf5 Otoa Egfem1 Tmem240 Tdrd7 Ifitm7 4930408O17Rik Fbxo30 Gabarapl2 Tom1l1 Sult6b2 Secisbp2l Bpifb4 Dcakd Ric8b Ptges Or2t47 Cnnm3 Or6b2 Zfp457 Pdlim7 Fam25a E2f7 Nbeal2
Ropn1 Bin3 Rnf40 Hnrnpl St6galnac6 Zbtb44 Ankrd42 Slc4a1ap Ccdc9 Pfkfb2 Gm20683 Clcc1 Zcwpw1 Slx9 Spmip1 Vsig8 Acot5 Fbp1 Klrb1a Astn2 Cops7b Acsf2 Mapk9 Top1mt Ikzf4
Hspg2 Yjefn3 Ubr4 Mical1 Cd300e Cdk14 Gm10837 Vav2 Thnsl2 Sult4a1 Tmem80 Acvrl1 Plch1 Chst9 Snx31 Ano4 Nfe2l3 Heatr1 Or2aa1 Plpp2 Smim10l2a Metap2 Psmd1 Oc90 Rap1gap
Fchsd2 Akr1c14 Dach2 Acmsd Hmgcs1 Dyrk3 Acacb Dipk1b Rassf3 Nuak2 Hlcs Pram1 Krt13 Dcaf8 Colec11 Dnajb1 Arfrp1 Card11 Kbtbd11 Traf2 Hnrnpk Abcb5 Sgsm3 Ppcs Mus81
Pgrmc2 Ffar3 Slc9a5 Usp42 Sccpdh Slc38a6 Asb1 Usf1 Zc3h6 Lypd10 Zwilch Srrm2 Arhgap6 Clec4a2 Eml5 Gm9922 Dlgap4 Steap3 Slfn5 Kmt2b Glud1 Dusp11 Maob Parvg Pear1
Osgin2 Zfp879 H2bc4 Cox10 Prokr2 Gm5901 Esyt1 Tex29 Rps27 Vangl1 Odad1 Haus7 Hmgcs2 Crlf3 Rpl5 Nrf1 Eef1akmt2 Vwa3b Krt42 Svop Sbf1 Sdr16c6 Cdk5rap1 Tmem37 Cabs1
Slc6a12 Cilp2 Mnmip1 Hyal2 Rab11a Fas Rrbp1 Ifngr1 Prkch Cfap53 Niban1 Ltv1 Rph3a Derl1 Capn2 Lrrc8e Nlrc3 Nav1 Plpbp Osbpl5 Nxph3 Hyal3 Safb2 Fer1l5 Adam10
Rnaset2b Maea Tal2 Fscn1 Abcb1b St6gal1 Acot8 Gmpr Atg16l2 Stk32b Zdhhc12 Tcp11 Krt87 Zkscan1 Capn12 Gnb3 Ccdc163 Eci2 Smpd4 Bmper Ankrd16 Hhat Hoxc8 Nup155 Clgn
Pet117 Ddias Tceal9 Stard3nl Urad Glg1 Cthrc1 Abi2 Pcdhgc3 Abca14 Limch1 Klf15 Ap1ar Jakmip1 Dnah6 Akr1e1 Pax6 Vcl Rae1 Arhgef12 Stac2 Atp11b Etv5 Tex2 Fxyd2
Rubcn Cpne5 Spry2 Tbx18 Wrap73 Tmem63a Fam219b Fth1 Rab17 B430218F22Rik Stra8 Arhgdib Ptprk Dnajb11 Ccne2 Prg3 Nrsn1 Izumo4 Itpkb Prkag3 Ube2d3 Fbxl16 Hras Sel1l3 Jtb
Gfpt1 Anapc10 Tanc1 Spink10 Mmp21 Skap1 Vps37a Depp1 Nt5c3 Slc1a3 Vwc2l Zfp638 Prkd2 Por Retreg1 Gnaq Lin52 Bcl2l1 Adamtsl5 Gm17387 Nat8 Lsm8 Stim1 Hsf2bp Tmem231
Wdfy3 Azin1 Prps1l3 Lims2 Tmem278 Tmem91 Slc25a19 Hs6st1 Mrpl55 Sirt7 Sh3rf1 Ube3a Twist1 Dnase2b Cplx4 Ly6d Unkl Ttc14 Slc30a2 Pmel Cysrt1 Ca5a Nat10 Acsl5 Vps72
Idh3b Tfpi Psma7 Ndufaf1 Kansl3 Otop1 Fam151a Or10ak9 Tmem51 Fam181b Pin4 Nup210 Prl2c3 Tmt1a Slc25a28 Ywhah Tmem198 Art4 Nrip2 Snx7 Ccl8 Gbp4 Foxa3 Ten1 Ube2i
Mrpl53 Sv2b Ap1s2 Ppp2r3a Dpm1 Tab3 Psg26 A830005F24Rik P2ry12 Tprg1l Sh2d1a Rab23 G0s2 Atp6v0d1 Fgr Plcl2 Grk5 Pgm2 Map3k20 Sft2d2 Efna5 Ldhal6b Ralbp1 A4galt Marchf10
Alcam Abi1 Ntng1 Il12rb2 Pip4k2a Adrb2 Mrps18c Ube2l3 Sfxn2 Rhbdl3 Focad Itgb6 Hyi Hoxb4 Pip5k1a Upk1a Psme3 Yipf5 Ehd4 1700128F08Rik Slc15a2 Atad1 Sh3bp2 Spata13 Zfp746
Slc10a7 Bcl10 Slc25a31 Sema7a Hacl1 Cd19 Tmt1b Chn2 Dpysl2 Mob3c Alyref C1qb Tbata Gpcpd1 Atg16l1 Sra1 Atp6v1a Rex1bd Gtf2a1l Cspp1 Clba1 Tmem65 Myh10 Zbtb48 Eif2s3x
Trappc1 Cgn Entpd7 Timp2 Kif3c Ccdc106 Slc15a5 Asl Zfp90 Hs6st3 Hes5 Ripor3 Zfp11 Traf3 Dedd2 Ces4a Ccdc121rt3 Rhoj Scnn1a Naa80 Plaat3 Ilf3 Jph1 Bcap29 Ptprf
Snf8 Shank1 Zfp867 Mylk3 Hr Lgr4 Scaf4 Decr1 Parvb Skor2 Iqgap1 Tor2a Fam20a Prom1 Pycr2 Stxbp1 Zfp438 Setd3 Pigt Rsad2 Kcnj12 Pla2g3 Hmga1 Ago4 Nup93
Dbndd1 Qars1 Pomp Pdp2 Clec1b Anln Timm9 Psmc2 Mfge8 Atg2a Snx11 Crmp1 Avp Ddx4 Lingo3 Mycbp2 Lonp1 Klhdc4 Dnaja3 Lrrc59 Eif1a Ankrd52 Rpl28 Rnf141 Nfam1
Mphosph6 Fgf12 Otud7b Trim52 Senp8 Pak3 Slc16a8 Pcolce2 Cntnap4 Fam110d Pus1 Dok5 Mb21d2 Med31 Fbln1 Caly Cdipt Eva1c Tlk2 Hrh4 Pole4 Miga1 Pld5 Asb15 Rnf7l
Psmd5 Cyb561d2 Nr2c2ap Atp8b5 Fbxw11 Aadat Dennd2a Rbfox1 Ptprn Etfb Mmp9 Tgfb3 Saraf Ogfod3 Ugcg Gbf1 Ddx49 Gga3 Agpat3 Prss27 Setd6 Usp22 Or11m3 Impa2 H2az1
Mfn1 Rsph10b Proca1 Cox7c Gemin8 Gpr75 Ift20 Gtpbp10 Stam2 Hps4 Ndufs1 Grin1 Cox15 Rpl18 Csf3r Taz Lamtor4 Cfap20dc Vgll4 G430095P16Rik Ftsj3 Yap1 Ano3 Per2 Prom2
Sorcs2 Ern2 Armc1 Rfc1 Mindy1 Avil Ap1s1 Abcb8 Wdr47 Agfg1 Dnajb3 Mesd Foxe1 Fbxo6 Ints1 Cdc20 Tmem258 Sgf29 Setd5 Recql Rev3l Aldh7a1 Cblb Stk36 Numb
Apoh Cotl1 Stk10 Znhit6 Lad1 Klhl29 Ly9 Bmpr2 Kitl Tmem232 Tmem214 Hoxa3 Hycc1 Rell1 Ppid Nrip1 Gm43191 Xrcc6 Stk11 Tcp1 Snrnp200 Khk Trip4 Hapln2 Tslp
Slc9b1 Zbtb45 Smim41 Ampd2 Lama5 Extl1 Podnl1 Mon1a Syngr3 Ppp1r36dn Smcr8 Atxn10 Cyp20a1 Ppp1r14d Ptpn7 Ccin Rlf Rflnb Capn5 Harbi1 Blnk Snapc5 Tulp4 Sfxn4 Poldip2
Nr0b2 Pcdh7 Fau Nolc1 Lrfn4 Usp9x Il1b Slc16a9 Dhx8 Zbtb17 Mrc2 Gm973 Pura Dclk2 Sds Prlr Sgpp2 Masp1 Gdf11 Chrna1 Ccdc136 Actl7b Arhgap17 Il22ra2 Obox6
Kcnn1 Igsf23 Tirap Nhlrc4 Rmc1 Gprasp1 Asap3 Akr7a5 Slc41a1 St3gal6 Erbin Map1lc3a Fbxo34 Pramel23 Cpne6 Pcbp4 Tmc4 Otud4 Epb41l2 Pdxk Asmt Fgd1 Cipc Fhl2 Ascl5
Ythdf1 Ranbp2 L2hgdh Muc3a Ggnbp2 Lta4h Arpin Fbln2 Col13a1 Gria1 Fzr1 BC025920 Usp54 Shc2 Cdc40 Dctn4 Ccdc71l Tenm2 Necab1 Glt1d1 Lypd1 Eppin Ano10 Entrep3 Ereg
Etnk1 Elovl4 Rnf152 Gm21985 Fam114a1 Npffr1 Rab1b Slc37a2 Icosl Lpar5 Hspa2 Clcn1 Polr2k Gm21969 Prrc2a Abcf1 Zfp938 Clk3 Il33 Nrxn3 Cep250 Tdp2 Arhgef9 Rbpms2 Zfp39
Med26 3110001I22Rik Lag3 Sfrp5 Slc5a6 Evi5 Pm20d2 Nefm Nol12 Ms4a19 Alyref2 Mcfd2 Gtf2ird2 Sstr3 Plch2 Nbn Trrap Cep170b Slc37a3 Cilk1 Tube1 Echdc2 H2aj Ephx1 Cyp39a1
Zfp105 Tlcd2 Fndc10 Prrt1b Vps29 Sox6 Mst1 Itgb8 Lrrc45 Tuba1c Oxr1 Polr2j Ndufaf7 Rasal3 Rnd3 Rps6ka4 Kctd21 Chst1 Ap1b1 Rem2 Irak3 Dnajb14 Zrsr2-ps1 Zbtb7c Lrp8
Apod Zfp518b Lrpap1 Sprn Trpc7 Pak6 Zfp866 Prag1 Sdf4 Hcrt Tfdp2 Gab3 Smim35 Sufu Gjb3 Degs1l Cdh9 Ano7 Ramac Ca11 Mfhas1 Nup160 Acaca Ccnb2 Eif4a3l1
Hck Stxbp3 Ccnj Cacnb4 Cldn22 Isg20l2 Taf10 Cdc123 Tra2a Cinp Edar Aven Cnih3 Klc1 Rpl36a-ps1 Mov10l1 Slc6a16 Eipr1 Phf21b Nudt16l1 Dock8 Csrnp3 Asns Cep78 Ttll4
Yme1l1 Il6ra Frem2 Wwp1 Hoxa4 Prss42 Pcdha10 Ing1 Cplx3 Prxl2b Zfp128 Npas1 Arhgef19 Zfp710 Prkx Gm7008 Senp2 Hoxc13 Bbs2 Zdhhc5 Clec18a Nipsnap2 Cmip Lpar2 Mindy2
Arhgef38 Tmem150c Qrfpr Nkain2 Gm3029 Svip Panx3 Xpot Erich2 Pot1a Tekt3 Pikfyve Chrm1 Kbtbd6 Was Neil3 Tex10 Nkd2 Baiap2 Ttc1 1810010H24Rik Glipr1l2 Or4c99 Klk6 Ubtd2
Dnajc21 Armcx5 Treml1 Snrnp25 Mlxipl Senp5 Kctd5 Abraxas2 Zfp60 Mif4gd Uevld Eya2 Tmprss9 Fosl1 Pigs Oxt Clec2l Arhgap25 Gm10563 Ralyl Ifrd1 S100a8 Rnf222 Adrb1 Dzip1
Tal1 Agrp Gm20458 Clk1 Slc35d3 Pdha1 Engase E030025P04Rik Clec3a Cdc14a Or6e1 Mrpl50 Fsd1l Bcl2l11 Mmgt1 Nckap5 Scai Rspry1 Fgfrl1 Cggbp1 Cyp27a1 Sim2 Gypa Phykpl Tti2
Pggt1b Cops4 Aamp Zfp947 Lyst Rnase4 Tbx3 Idi1 Ccdc87 Zc2hc1a Ciita Haus3 Rnpep Tlk1 Espl1 Cacna1b Rbks F2rl3 Tle4 Saal1 Pdcd2l Gm20379 Ca8 Nup50 Ctf2
Map4k3 Nucb2 Rnf44 Pros1 Abca8a Cxcl12 Cnga1 Kctd16 Alpl Glrx5 Spata31d1e Ccdc88a Sertad3 Intu Grm6 Psmd13 Slc35e1 Cckbr Krt78 Zfp639 Irf7 Gli1 Zcchc14 Abcg2 Adpgk
Gm5134 Ubfd1 Herc3 Zg16 N4bp2 Twf2 Sppl2b Etf1 Bop1 Peli3 Zfp777 Mbd5 Ttc22 Gm17428 Syt15 Nmnat1 Kcnj5 Aarsd1 Irgq Elk4 Ptprj Pfkfb3 Tmem165 Wdsub1 Oas1g
Akr1a1 Optc Arrdc1 Dhx15 Zyx Fmo2 Trim59 Ttc39d Mras Mthfd2 Dis3l Hacl2 Aqp5 Dhx37 Il10rb Mettl24 Lypd8 Mdk Acsbg1 Nol8 Ranbp17 C2cd3 Mib2 Pisd Cyld
Trmt13 Ccl2 Nfkbid Hnrnph3 Fanca Syt5 Kcnk12 Bdh2 Csnk1a1 Arhgdig Cldn18 Nrros Ppox Zmym5 Meiob Slc40a1 Mrpl35 Mmp13 Nit1 Dpf1 Raet1d Man1c1 Sf3a2 Fer Avpr1a
Fam53b Cux1 Fbp2 Slc27a3 Dynlt5 Adgrl4 Rabl3 Rnf144b Igsf6 Tmem107 Snx21 Dnajb8 Sec14l1 Trmt10b Alms1 Ajuba Scarb2 Cerkl Rps23 Atp5mc1 Pqbp1 4933430I17Rik Cenpm Rmi1 Trpt1
Rps24 Il20ra Ucn Pigg Dennd3 Pign Tgm6 Elf2 Fbxo4 Gldc Lrrc74b Slc7a9 Slc12a3 Plekhm3 Prdm12 Sox14 Lrrc31 Map3k8 Clmp Lmtk2 Ccdc179 Zfp536 Fn3k Fus Phox2b
Ncoa5 Rnf213 Tmem128 Ghrhr Glp2r Pdlim2 Dsp Fzd4 Etv6 Snx22 Ankle2 Nxf2 Txndc11 Sctr Acaa2 Klf3 Gstm7 Prss33 Vrk3 Spint1 Cep57l1 Odf2l Sf3a3 Snrpb Tmem126a
Nr1d1 Phf12 Cables1 Gpr12 Unc5a Rabgef1 Soat2 Cyb5d1 Stau2 Spef2 Bbs9 Narf Cask Aste1 Tm4sf19 Ctcf Ypel5 Slc5a1 Pyroxd1 Pcnx1 Tex54 Txnrd3 Cdc25c Spata31f3 Daw1
Ifit1bl1 Bend5 Slc26a2 Endov Ficd Pkn2 Fbxo7 Ampd3 Rab3c Trappc10 Mtrr Prrt2 Zfp69 Ano9 Spire2 S100a4 Uaca Acaa1b Malsu1 Sema4g Tmem147 Wdr3 Art5 Lamc1 Naa38
Ttc6 Samm50 Sumo1 Serpinb9 Tnfrsf1a Ciao2b Casp7 Trpm7 Pcp2 Pnlip Terf2ip Shisa2 Pla2g6 Tsku Gpatch2 Stard13 Cttnbp2 Kif19b Ablim1 Ptbp1 Bcas2 Odad3 Mxra8 Rab27a Plet1
Syt1 Klf13 Cpox Nod2 Dgkk Bbof1 Ctsd Eef2k Foxn2 Ces2b Mogs Efna1 Slc1a4 Nlk B3galt5 Myh1 Cnot2 Scnn1g Eef1akmt3 Dars1 Camk2b Potefam3a Prkag2 Mrpl4 Gm867
Usp3 Nopchap1 Arhgef10l 4933406P04Rik Ceacam10 Lgi3 Rras Man2b2 Srrm1 Saysd1 Eif3h Gab2 Vdac1 Fam234a Usp34 Pum3 Oxnad1 Pam Fat2 Lpcat4 Mbtps2 Eif4enif1 Srxn1 Txlnb Slc15a1
E130116L18Rik Tspan33 Bmp6 Dync1li1 Thsd7a Cfap144 Ptn Nab2 Ptcra Nrg3 Raf1 Fhit Arglu1 Rrm2b Igfn1 Pdcd2 Hacd4 Rpl32 Rnf170 Krtap19-9b Wnt2 Btbd1 Skor1 Dmrt3 Cap2
Cadps Shoc1 Ark2c Usp4 Esrp2 Zc3h18 Exo5 Ldhd Dennd4c Mlh3 Ddx27 Tpp1 Crybb3 Zfp446 Stard4 Ect2l Ubl7 Cxcl17 Fkbp3 Blvra Slc12a8 Ctxn3 Gm6133 Arid4a Septin12
Dnajc30 Ahnak2 Qrich1 Zfp329 Sv2a Stambpl1 Ccny Ddx60 Abcc9 Susd3 Smyd5 Tcea2 Orai3 Tmem238 Grpel2 Ehmt1 Galnt7 Slit1 Axl Tet2 Ugt1a8 Reep2 Fzd8 Zfp110 Gjb1
Lhfpl7 Smim5 3110018I06Rik Siglec1 Farsa Naa40 Ahrr Ostf1 Rhebl1 Airim Snorc Rassf4 Cep85l Fbln7 Bnip3 Acad10 Tmeff2 Nckap1 Kcnh7 Cxadr Kcnn4 Pa2g4 Fam53c Foxs1 Pkdcc
Ribc2 Wnt2b Ugt3a1 Ffar2 Mafk Magix Retreg3 Sdr42e1 Marchf5 Snta1 1700069L16Rik Gpd1 Arsk Mboat1 Lfng Cela3b Krtap6-2 Nalf1 Awat2 Pla2g2a Tmem9 2610318N02Rik Adora1 Tmed4 Hnf1b
Gng3 4930555F03Rik Apoc3 Prss29 Riok3 Pdcd4 Thap11 Gm2a Gm10775 Gm11214 Trafd1 Gm42957 Itpripl2 Snx19 Cdh18 Cebpzos Slc13a1 Pam16 Ecrg4 Efcab15 Cadm3 Pank1 Rock2 Gm10717 Ache
Nebl Gfra3 Psmd7 Iqck Zfp189 Ephb2 Itprid1 Apbb1ip Tspan9 Orc3 Lats2 Snx1 Adcy7 Xab2 Slbp Ppef2 Atp6v1g1 Gpr88 Hspd1 Hsf2 Zic4 Trbj2-5 Wwc1 Hs3st6 Tecpr1
Kyat1 Tspan14 Atg14 Pced1b Vps13d Adam26b Msantd3 Cnih4 Pold2 Clic3 Ubxn8 Foxp2 Smarcd1 Zfp963 Ssr3 Scoc Arhgdia Esrrb Gpr15lg Krr1 Anp32e Cxcl1 Cop1 Cul4a Lars2
Ppp1r37 Tbc1d19 Fermt2 Ppp6c Basp1 Alpk2 Hdhd2 Ptchd1as Rln1 Ltc4s Hdac11 Xxylt1 Txn1 Kcnk15 Atoh7 Tmem219 Ccdc185 Aars1 Klf11 Igf2r Apobec2 Cyria Ddx19a Gls Taf15
Larp6 Pik3ca Myrip Sdf2l1 Wnt9a Il17b Mtmr3 Dzip3 Kif18b Nup133 Tacc1 Stmn1 Chn1 Rps20 Gm21738 Zscan2 Nmd3 Tiprl D130052B06Rik Slc25a32 Ncoa4 Rabl6 Prr15l Ttll8 Cmtm1
Tcirg1 Dhx40 Arid5b Rc3h2 Dgkg Tnfrsf8 Yy2 Cdc25a Clvs2 Zfp850 Ucn3 Pafah1b1 Ercc3 Tspyl5 Pax8 Bcl9 Zfp7 Spats2l Mknk2 Drc8 Homer1 Vps37b Mpped1 Celf2 Hs3st4
Med24 Gdf3 Cept1 Hpcal4 Ascl1 Hmgb2 Ift70a2 Traf1 Inpp5b Nme8 Hivep1 Tmem176a Plagl1 Pard3b Mrtfa Eapp Gm10643 Tigd5 Psph Slc19a3 Ctsll3 Axin2 E130114P18Rik Hsd17b14 Hdac6
Gpr135 Pitpnm2 Cops5 Tmem164 Lrpprc Usf3 Nt5c1a Slc39a8 Nap1l5 Ythdf3 Spryd4 Pex6 Gm37988 Gabrp Zfp341 Cdh2 Snx4 Mrps28 Trim63 Zfand3 Ttll5 Speer2 Nol11 Bzw1 Ctrb1
F12 Brox Rbmx2 Chp2 Gprasp3 Utp14a Hip1 Pias4 Asrgl1 Thoc2l Dym Mrpl42 Ppp1r14a Morf4l1 Lmo4 Elapor2 Anapc11 Csmd3 Psmc3 Nat8l Treml4 Cd1d1 B4galnt2 Tipin Rasgef1c
Macir Shtn1 Tst Gna12 Polr3c Gxylt1 Zfp960 Nudt9 Cetn1 Nfs1 Ndufb5 Bnip2 Casd1 Cxcl10 Tyk2 Lypd5 A030005K14Rik Ociad1 Cyb561 Ift74 Hmox1 Tmem248 Tppp3 Fpgs Nudcd1
Tie1 Nob1 Krt18 Zfp988 Rprd2 Tmc6 Dnah5 Bphl Afap1 G3bp1 Rusc1 Arl4c Hipk3 Hc Chd7 Plk3 Ppib H2ab1 Slc1a2 Ssb Chchd7 Peg10 Tomm70a Dip2a Alpk3
Dnmt3b Nutf2 Nrn1l Tceal8 Pid1 Krtap12-22 Crh Ntaq1 Zfp764 Gm20517 Zdhhc14 Mia3 Tbc1d5 Defb34 Acss1 Slc72a1 Vgll3 Tmem59 Rrm2 Asic2 Chd9 Mapkapk3 Ddx31 Cdc5l Galnt10
Rab12 Gm7168 Hmcn2 Catsper2 Krtap17-1 Sumf2 Rpa3 Acr Parpbp Pabpc1 Mapre2 Klc3 Pdcd5 Qrfprl Slco2b1 Mtfr1 Dad1 Grp Cep70 Mtch2 Gramd1a Tmem238l Erich4 Slc25a48 Gm10800
Pitpnb Cytl1 Aoc2 Tnfrsf13b Mrpl15 Cdc37l1 Snhg11 Pnisr Slc18a1 Tmem132e Pnoc Polr2h Zfp709 Rsrc2 Erfe Slc51a Zcrb1 Lyn Ccdc51 Ncan R3hdm2 Eif2ak2 Prss38 Serpinb9d Zfp236
Igfbp2 Fstl4 Mthfs Ankrd65 Dusp2 Poldip3 Rpl22l1 Actr5 Lep Commd7 Th Ptchd3 Qser1 Trbj2-7 Elp1 Cbr4 Rnf103 Dpep2 Atf7 Tbl3 Acp5 Tmem18 Gyg1 Fez2 Pclaf
Mlph Cxcl2 Gtpbp4 Foxl2 B3gnt2 Hsp90b1 Zdhhc9 Gtf3c6 Tgm2 Dtymk Akr1b1 Gmip Or6b3 Trbv5 Caml Gpr143 Lyrm7 Nr4a1 Usp47 Alkbh6 Dynlrb2 Gpr37l1 Pdp1 Apba2 Eif2b5
Nipsnap1 Tpt1 Bad Mrgprg Jak2 Kctd9 Dsc3 Ndufb2 Garin1b Fam20b Usp20 Abraxas1 Wdr89 Gbe1 Rapgef6 Il17re Sst Cbfa2t2 Pak2 Rnpc3 Dhrs11 Nhej1 Fam181a Oxsr1 Setd1b
Ccdc93 Adrm1 Rab19 Arxes2 Pbp2 Gtf2ird1 Txlng Lzts2 Ptprn2 Ppwd1 Dnase1l1 Taco1 Cldn3 Rhbdf1 Rfx3 Fto Atp4a Magi1 Amz2 Nol6 Vps9d1 Gsk3a Churc1 Tmem243 Fam43a
Efna2 Rnf138 Pitpnc1 Prcp Ppan Wdr93 Farp2 Dnajc19 Adipor2 Ibsp Ptrh2 Pnrc2 Rgs20 Pepf Wrn Gm10295 Pou2af1 Six5 Thsd7b Mkln1 Pop5 Tarbp1 Tdh Cc2d1b Arsg
Synpo2l Kcnu1 Or51f1d Shisa4 Ddx25 Spdye4c Il20rb Lrfn2 Tcn2 Shank2 Lrch3 Tmem144 Lrrc63 Lbhd2 Sntg1 Kcnmb1 Wfdc21 Exoc4 Or13j1 Vps41 Il2ra Inpp4b Pmaip1 St6galnac5 Kidins220
Fam110c Pdlim3 Jrkl Rhoh Traj45 Mark2 Six2 Dnmt3l Taok2 Trim12c Lrrc27 Top2a Scml4 Rnf11 Cand2 Irs2 Hepacam Dennd1b Wdr81 Oca2 Irs1 Ccdc6 Chd6 Hgsnat Vps33a
Kcnj9 Rpl35a Tsga10 Irak2 Aldh6a1 Slc8b1 Adam22 Clint1 Tlcd3a Gck Ppp1r3g Qtgal Zfp146 Crygn Ltb4r2 Dcaf10 Sostdc1 Sars1 Kbtbd7 Cacnb3 Calcoco2 Vma22 Zfp740 Ndst3 Spryd3
Or2at1 Kcnk6 Lman2l Gm5150 Rabac1 Rasa1 Klf17 Gng12 Cfap20 Gm21981 Selenow Glra1 Anxa10 Dpp7 Luc7l Pkdrej Zcchc10 4933408J17Rik Adh6b Arhgef5 Nr4a2 Tomm20 Gpr137c Clxn Avpi1
Ddx18 Dctn6 Tmem220 Eral1 Hnrnpdl Btbd10 Rps6ka2 Scart2 Scd3 Cryga Gpr22 Rps6kb1 Tmc8 Ipo11 Zscan30 Apol8 Gp6 Trp53i11 Nefl Pik3c3 Dbx1 Ccdc116 Otub2 Pnma1 Hps1
Slc27a6 Slc25a43 Ewsr1 Ctsc Zfp957 Cercam Ppfia3 Optn Kifc3 Klk1b11 Marchf1 Nup54 Fbxo31 Gsg1l Grem1 Rgl3 Csnk1g2 Ankrd13d Calr Becn1 Skic8 Asb8 Otud1 Sqle Rpl36a
Ncapg 4933427D14Rik Wfdc12 Slc66a3 Nipsnap3b Sort1 Pde9a Isca2 Inhca Ankrd28 Pds5b Procr Irf1 Snapc1 Polh Serhl P3h4 Tgds Ccnt1 Mapk8 Rps19bp1 Magi3 Ankrd27 Anapc7 Exosc7
Zkscan17 Sulf1 Slc33a1 P4ha1 Lrrk2 Asxl1 Marf1 Arv1 Tcl1 Pgs1 Otos Maml1 Mapre3 Cst3 Slc35b4 Sin3b Tmem204 E2f3 Otulinl Slc27a2 Gramd4 Fancd2 Ankib1 Flii Rpp25
Cd99l2 Zfp868 Ivns1abp 4930447C04Rik Nanp Gm3625 Zfp9 Dnlz Abhd17b Rnd2 Sncaip Jarid2 Peg3 Oas1d Lcp1 Vps18 Hyou1 Ccdc50 Hinfp Taf13 Ctrc Hecw2 Fyb2 Ftl1 Flvcr2
Asic3 Prm2 Spef1 Fbxl3 Nmt2 Dmtf1 Syndig1l Osbpl1a Ptprs Ctps2 Lnpep Copb1 Usf2 Homer3 Zfp691 Cdk4 Clta Mettl3 Or12j5 Mims2 Pdf Zfp644 Lama2 Mfap5 Eif2ak4
Eif4e2 Tmem229a Kalrn Rrp1 Slc7a3 Atp5f1d Nfatc2 Dhtkd1 Cela2a Itgb2l Spatc1l Cfap46 Ypel3 Auh Rsph14 Slc5a8 Gemin6 Tango6 Phldb2 Hoxa9 Dcbld1 Mtcl3 Noa1 Mfsd2a Defb45
Kif6 Kmt2e B9d2 Nupr1 Zfp667 Slc22a14 Ano6 Zfp872 Bivm Elp2 Ubr1 Rfx4 Gm6899 Tnni3k Zfp493 Mylk2 Fbln5 Clvs1 Ptprg Pts Ap1m1 Lrrc23 Cat Coq10a Vgf
Lypla1 2210418O10Rik Rfc2 Higd2a Puf60 Rigi Aldh5a1 Cnnm1 Brd9 Hpn Naglu Gm26920 Ints2 Slc22a20 Nufip1 Kifap3 Nt5c Hnrnpab H3c2 Hsbp1 Sumo2 Rbm11 Habp2 Smlr1 Rnf32
Sema6d Slc2a12 Tmem230 Msx3 Clrn2 Mex3b L3mbtl1 Spats2 Dusp26 Gamt Nicol1 Mmp17 Rbm25 Pex1 Vps13b Dgat2 Dtnbp1 AW554918 Jakmip3 Matk Luc7l3 Elovl2 Foxo3 Purg Fcho2
Rbp1 Sprr1a Znfx1 Omg Ccar1 Ctla2b Tspan3 Ogfod1 Gsg1 Tbc1d7 Tyrobp Spz1 Cbln1 Med12l Pglyrp4 Atp6v0c C2cd5 Alkbh3 Myh14 Plcb3 Actl6b Iqch Bfsp1 Slc9a1 Klhl2
